Regulation of Mitotic Cytokinesis (GO:1902412)
Homo sapiens, Enrichr library GO Biological Process 2026

Set type: genes annotated to a Gene Ontology biological process
Resource: http://www.geneontology.org/

Genes (14):
- ANKRD53 (ankyrin repeat domain 53)
- AURKB (aurora kinase B)
- AURKC (aurora kinase C)
- BIRC5 (baculoviral IAP repeat containing 5)
- CDCA8 (cell division cycle associated 8)
- CUL4A (cullin 4A)
- CUL4B (cullin 4B)
- DCAF11 (DDB1 and CUL4 associated factor 11)
- DCDC1 (doublecortin domain containing 1)
- DDB1 (damage specific DNA binding protein 1)
- INCENP (inner centromere protein)
- MAP9 (microtubule associated protein 9)
- RBX1 (ring-box 1)
- WNK1 (WNK lysine deficient protein kinase 1)
